Phenotype: abnormal pronephric tubule
Species: Xenopus laevis
Database: Xenbase phenotype annotations
Description: Abnormality of pronephric tubule.
Identifier: XPO:0100835
Synonyms: abnormality of pronephric tubule

Genes whose perturbation gives this phenotype (2):
- anxa4.L (annexin A4 L homeolog): morpholino injection PMID:11923205
- anxa4.S (annexin A4 S homeolog): morpholino injection PMID:11923205
